response to food variant WBPhenotype:0001072
Caenorhabditis elegans, WormEnrichr library Phenotypes WormBase 2018

Set type: genes associated with a phenotype

Genes (12):
ceh-100, che-2, daf-2, daf-7, dhs-28, glr-1, lgc-40, nhr-40, nhr-45, nlp-24, nlp-5, npr-9
